Sarcoglycans (SCG)
Drosophila melanogaster, FlyBase gene groups

Identifier: FBgg0000481

Members (3):
- Scgbeta (Sarcoglycan beta)
- Scgalpha (Sarcoglycan alpha)
- Scgdelta (Sarcoglycan delta)
